TG(16:1(9Z)/22:5(7Z,10Z,13Z,16Z,19Z)/22:5(7Z,10Z,13Z,16Z,19Z))
Homo sapiens, Harmonizome dataset HMDB Metabolites of Enzymes

Link: http://www.hmdb.ca/metabolites/HMDB49026
Set type: metabolite
Association: protein-metabolite associations by manual literature curation
Measurement: association by literature curation

Genes (34):
- LIPG (lipase G, endothelial type)
- MOGAT3 (monoacylglycerol O-acyltransferase 3)
- PNLIPRP1 (pancreatic lipase related protein 1)
- PNLIP (pancreatic lipase)
- MGLL (monoglyceride lipase)
- PNPLA4 (patatin like domain 4, phospholipase and triacylglycerol lipase)
- MOGAT1 (monoacylglycerol O-acyltransferase 1)
- CPT1B (carnitine palmitoyltransferase 1B)
- LIPC (lipase C, hepatic type)
- APOA4 (apolipoprotein A4)
- APOA5 (apolipoprotein A5)
- CPT1A (carnitine palmitoyltransferase 1A)
- PNPLA3 (patatin like domain 3, 1-acylglycerol-3-phosphate O-acyltransferase)
- DGAT2 (diacylglycerol O-acyltransferase 2)
- APOA1 (apolipoprotein A1)
- DGAT1 (diacylglycerol O-acyltransferase 1)
- CES1 (carboxylesterase 1)
- LIPF (lipase F, gastric type)
- CD36 (CD36 molecule (CD36 blood group))
- APOC3 (apolipoprotein C3)
- LIPA (lipase A, lysosomal acid type)
- CETP (cholesteryl ester transfer protein)
- APOB (apolipoprotein B)
- SLC27A1 (solute carrier family 27 member 1)
- PLB1 (phospholipase B1)
- CPT2 (carnitine palmitoyltransferase 2)
- MTTP (microsomal triglyceride transfer protein)
- APOE (apolipoprotein E)
- MOGAT2 (monoacylglycerol O-acyltransferase 2)
- LPL (lipoprotein lipase)
- P4HB (prolyl 4-hydroxylase subunit beta)
- LIPE (lipase E, hormone sensitive type)
- CEL (carboxyl ester lipase)
- PNLIPRP2 (pancreatic lipase related protein 2 (gene/pseudogene))
